Organism: Danio rerio
Source: ZFIN single-gene phenotypes, by affected structure or process
Aspect: biological process
Further genes annotated only to more specific terms: 365

Genes whose perturbation gives this phenotype (13):
- mef2cb (myocyte enhancer factor 2cb): (process quality) WT + MO1-mef2cb ZDB-PUB-110511-7
- cdc73 (cell division cycle 73, Paf1/RNA polymerase II complex component, homolog (S. cerevisiae)): (disrupted) WT + MO2-cdc73 + MO4-tp53 ZDB-PUB-110316-17
- pbx4 (pre-B-cell leukemia transcription factor 4): (decreased process quality) pbx4<b557/b557> (AB) ZDB-PUB-181026-13
- add3a (adducin 3 (gamma) a): (decreased process quality) f1Tg + MO1-add3a ZDB-PUB-100518-4
- s1pr2 (sphingosine-1-phosphate receptor 2): (disrupted) AB/TU + MO1-s1pr2 ZDB-PUB-140321-21
- cemip2 (cell migration inducing hyaluronidase 2): (process quality) cemip2<sk38/sk38> ZDB-PUB-110914-2
- vegfaa (vascular endothelial growth factor Aa): (decreased process quality) s896Tg; twu26Tg + MO3-vegfaa ZDB-PUB-110317-47
- znf143b (zinc finger protein 143b): (disrupted) AB + MO1-znf143b + MO2-znf143b ZDB-PUB-120125-42
- dre-mir-143-1 (microRNA 143-1): (decreased process quality) f1Tg + MO1-dre-mir-143-1 ZDB-PUB-100518-4
- rtf1 (RTF1 homolog, Paf1/RNA polymerase II complex component): (arrested) WT + MO1-rtf1 ZDB-PUB-110316-17
- spns2 (SPNS lysolipid transporter 2, sphingosine-1-phosphate): (disrupted) AB/TU + MO2-spns2 ZDB-PUB-140321-21
- paf1 (PAF1 homolog, Paf1/RNA polymerase II complex component): (disrupted) WT + MO2-paf1 + MO4-tp53 ZDB-PUB-110316-17
- ctr9 (CTR9 component of Paf1/RNA polymerase II complex): (disrupted) ctr9<la961/la961> (AB) ZDB-PUB-110316-17; (disrupted) WT + MO1-ctr9 ZDB-PUB-110316-17

Phenotype: embryonic heart tube morphogenesis
The process in which the anatomical structures of the embryonic heart tube are generated and organized. The embryonic heart tube is an epithelial tube that will give rise to the mature heart.
Identifier: GO:0003143
Parent terms: is a embryonic morphogenesis; is a epithelial tube morphogenesis; part of heart morphogenesis; part of embryonic heart tube development; part of embryonic organ morphogenesis
Child terms with annotated genes: heart looping (342); embryonic heart tube formation (4); heart jogging (58)
